cellular response to ionizing radiation
Homo sapiens, Gene Ontology annotations

Any process that results in a change in state or activity of a cell (in terms of movement, secretion, enzyme production, gene expression, etc.) as a result of a ionizing radiation stimulus. Ionizing radiation is radiation with sufficient energy to remove electrons from atoms and may arise from spontaneous decay of unstable isotopes, resulting in alpha and beta particles and gamma rays. Ionizing radiation also includes X-rays.

Identifier: GO:0071479
Synonyms: cellular response to ionising radiation; cellular response to ionizing radiation stimulus
Parent terms: is a response to ionizing radiation; is a cellular response to radiation
Child terms with annotated genes: cellular response to gamma radiation (21); cellular response to X-ray (8)
Aspect: biological process
Evidence codes: IBA biological aspect of ancestor; IDA direct assay; IEA electronic annotation; IGI genetic interaction; IMP mutant phenotype; ISS sequence or structural similarity

Genes annotated directly (38):
- BABAM2 (BRISC and BRCA1 A complex member 2): involved in, IMP PMID:14636569
- BARD1 (BRCA1 associated RING domain 1): involved in, IMP PMID:14636569
- BLM (BLM RecQ like helicase): involved in, IDA PMID:23509288
- BRCA1 (BRCA1 DNA repair associated): involved in, IMP PMID:14636569
- BRCA2 (BRCA2 DNA repair associated): involved in, IMP PMID:14636569
- BRCC3 (BRCA1/BRCA2-containing complex subunit 3): involved in, IMP PMID:14636569
- CDKN1A (cyclin dependent kinase inhibitor 1A): involved in, IMP PMID:20160708; IEA
- CLOCK (clock circadian regulator): involved in, IDA PMID:21659603
- CNOT12 (CCR4-NOT transcription complex subunit 12): involved in, IMP PMID:25749521; IBA
- ECT2 (epithelial cell transforming 2): involved in, IDA PMID:21373644
- EEF1D (eukaryotic translation elongation factor 1 delta): involved in, IDA PMID:8168075
- FIGNL1 (fidgetin like 1): involved in, IDA PMID:23754376
- GADD45A (growth arrest and DNA damage inducible alpha): involved in, IMP PMID:20160708
- GRB2 (growth factor receptor bound protein 2): involved in, IMP PMID:20160708
- HUS1 (HUS1 checkpoint clamp component): involved in, IDA PMID:21659603
- IFI16 (interferon gamma inducible protein 16): involved in, IDA PMID:14654789
- INO80 (INO80 complex ATPase subunit): involved in, IMP PMID:20687897
- INTS7 (integrator complex subunit 7): involved in, IDA PMID:21659603
- KDM4D (lysine demethylase 4D): acts upstream of or within, IMP PMID:24550317
- LIG4 (DNA ligase 4): involved in, IGI with UniProtKB:G5EGA3 PMID:29463814
- MAPK14 (mitogen-activated protein kinase 14): involved in, IMP PMID:20160708
- MIR21 (microRNA 21): involved in, IDA PMID:22836756
- NET1 (neuroepithelial cell transforming 1): involved in, IDA PMID:21373644
- PARTICL (promoter of MAT2A antisense radiation-induced circulating long non-coding RNA): involved in, IMP PMID:25900080
- RAD1 (RAD1 checkpoint DNA exonuclease): involved in, IDA PMID:21659603
- RAD51 (RAD51 recombinase): involved in, IMP PMID:14636569; IDA PMID:23509288; IDA PMID:23754376
- RAD51AP1 (RAD51 associated protein 1): involved in, IDA PMID:23754376
- RAD9A (RAD9 checkpoint clamp component A): involved in, IDA PMID:21659603; IBA
- RAD9B (RAD9 checkpoint clamp component B): involved in, IBA
- RHNO1 (RAD9-HUS1-RAD1 interacting nuclear orphan 1): involved in, IDA PMID:21659603; IEA
- RHOB (ras homolog family member B): involved in, IDA PMID:21373644
- SIRT1 (sirtuin 1): involved in, ISS; IEA
- SPIDR (scaffold protein involved in DNA repair): involved in, IDA PMID:23509288; IDA PMID:23754376
- SWI5 (SWI5 homologous recombination repair protein): involved in, IDA PMID:23754376
- TANK (TRAF family member associated NFKB activator): involved in, IMP PMID:25861989
- TGFB1 (transforming growth factor beta 1): involved in, IEA
- TNF (tumor necrosis factor): involved in, IDA PMID:22836756
- TP53 (tumor protein p53): involved in, IMP PMID:20160708; IEA

Complexes and other annotated entities (1):
- BRCC E3 ubiquitin ligase complex: involved in, IMP PMID:14636569

Further genes annotated to more specific terms (24):
ATM, ATR, CRYAB, CYBA, EGR1, ELK1, HRAS, HSF1, KDM1A, LCN2, MAP3K20, MDM2, NIPBL, NUCKS1, PRAP1, RPL26, SFRP1, SFRP2, TMEM109, TSPYL5, WRN, XRCC5, XRCC6, YAP1
